Organism: Canis lupus familiaris
Source: Gene Ontology annotations
Aspect: biological process
Evidence codes: IEA electronic annotation

Genes annotated directly (2):
- CDX1 (caudal type homeobox 1): involved in, IEA
- CDX2 (caudal type homeobox 2): involved in, IEA

GO term: regulation of somitogenesis
Any process that modulates the frequency, rate or extent of somitogenesis.
Identifier: GO:0014807
Parent terms: is a regulation of anatomical structure morphogenesis; is a regulation of multicellular organismal process
Regulates: regulates somitogenesis
